split xiphoid process
Mus musculus (genes given as human orthologs), Harmonizome dataset MPO Gene-Phenotype Associations

Link: http://www.informatics.jax.org/searches/Phat.cgi?id=MP:0004678
Set type: phenotype
Association: gene-phenotype associations from phenotyping studies of knockout mice
Measurement: association by various assays depending on phenotype

Genes (13):
BMP4, CHUK, COL27A1, DPPA4, DVL3, FGFR2, GPC3, HOXC8, IRF6, NXN, SEMA3A, SMARCAD1, TAPT1
